Organism: Danio rerio
Source: FishEnrichr library GO Biological Process GeneRIF Predicted zscore
Set type: genes predicted for the term from their co-expression with genes already linked to it

Genes (92):
actl6a, ajuba, apela, arf1, arf5, ascl1a, barx1, boc, carm1, ccnd1, cdk1, cdk2, cdkn1ca, cenpw, dbx1b, dcaf7, ddx39ab, dhfr, dkc1, dla, dld, dlx1a, dlx2a, dlx3b, dlx4b,
dlx5a, dpy30, dvl2, e2f7, efnb2b, elavl1a, ephb4b, esco2, etv4, ewsr1a, fbl, fgf3, fzd7a, gar1, gpc4, gsc, hapln1a, hcfc1a, hdac1, hells, her8a, hes1, hes6, hey1, hoxd4a,
id1, igf2bp1, lbr, mdka, meis3, naa10, ncaph, nog1, nolc1, nop10, nucleolin, olig4, pbx4, pcdh18b, pcna, prim1, ptmab, qkia, rac1a, rad21a, rhoab, ror2, rpl36, ryk, sae1,
selenoh, selenon, smo, snai1a, snu13b, sox11a, sox11b, sp5l, ssrp1a, tfap2a, ube2ib, utp25, vangl2, wls, wnt5b, yap1, ybx1

Set: positive regulation of neuron differentiation (GO:0045666)
